Mitochondrial complex v subunits (MCV)
Drosophila melanogaster, FlyBase gene groups

Identifier: FBgg0000491
Parent terms: subgroup of Rotary atpase transporters (ROTTMT)
Child terms with annotated genes: Mitochondrial complex v - f1 subunits (MCV-F1) (7); Mitochondrial complex v - f0 subunits (MCV-F0) (17)

Mitochondrial complex v - f1 subunits (MCV-F1) (7):
ATPsynbetaL ATPsyngamma sun ATPsyndelta ATPsynepsilonL blw ATPsynbeta

Mitochondrial complex v - f0 subunits (MCV-F0) (17):
- ATPsynB (ATP synthase, subunit B)
- ATPsynC (ATP synthase, subunit C)
- ATPsynCF6 (ATP synthase, coupling factor 6)
- ATPsynCF6L (ATP synthase, coupling factor 6-like)
- ATPsynD (ATP synthase, subunit D)
- ATPsynE (ATP synthase, subunit E)
- ATPsynF (ATP synthase, subunit F)
- ATPsynG (ATP synthase, subunit G)
- ATPsynGL (ATP synthase, subunit G-like)
- ATPsynO (ATP synthase, oligomycin sensitivity conferring protein)
- CG15458 (uncharacterized protein)
- CG15459 (uncharacterized protein)
- CG17300 (uncharacterized protein)
- knon (knotted onions)
- mt:ATPase6 (mitochondrial ATPase subunit 6)
- mt:ATPase8 (mitochondrial ATPase subunit 8)
- Neb-cGP (Neb-cGP)
